Organism: Mus musculus
Source: Mouse Genome Informatics, Mammalian Phenotype annotations of single-gene genotypes

Genes whose perturbation gives this phenotype (10):
- Ctdnep1 (CTD nuclear envelope phosphatase 1): Ctdnep1<tm1Ryn>/Ctdnep1<tm1Ryn> PMID:23469192; Ctdnep1<tm2Ryn>/Ctdnep1<tm2Ryn> PMID:23469192
- Tsg101 (tumor susceptibility gene 101): Tsg101<tm1Mak>/Tsg101<tm1Mak> PMID:11172041
- Col4a1 (collagen, type IV, alpha 1): Col4a1<deltaex40>/Col4a1<deltaex40> PMID:15905400
- Dhx9 (DExH-box helicase 9): Dhx9<tm1Ehl>/Dhx9<tm1Ehl> PMID:9811865
- Mesd (mesoderm development LRP chaperone): Mesd<tm1Bch>/Mesd<tm1Bch> PMID:21337463
- Dad1 (defender against cell death 1): Dad1<tm1Wnt>/Dad1<tm1Wnt> PMID:10720432
- Znhit1 (zinc finger, HIT domain containing 1): Znhit1<em1(IMPC)J>/Znhit1<em1(IMPC)J> PMID:39194072
- Brca1 (breast cancer 1, early onset): Brca1<tm1Mak>/Brca1<tm1Mak> PMID:8674108
- Lama1 (laminin, alpha 1): Lama1<tm1.1Olf>/Lama1<tm1.1Olf> PMID:16100707
- Lamb1 (laminin B1): Lamb1<GT(PST084)Byg>/Lamb1<GT(PST084)Byg> PMID:15102706

Further genes annotated to more specific terms (16):
Pofut2, Hnf1b, Tfap2c, Htt, t, Slc31a1, Ugcg, Ptbp1, Smad4, Dag1, Plod3, Fktn, Abi1, Pomt1, Pomt2, Knk

Phenotype: abnormal parietal endoderm morphology
any structural anomaly of the primitive endoderm-derived tissue that lines the luminal surface of the mural trophectoderm
Identifier: MP:0011187
Synonyms: abnormal distal endoderm morphology; abnormal PaE morphology; abnormal ParE morphology
Parent terms: is a abnormal parietal yolk sac morphology
Child terms with annotated genes: abnormal Reichert's membrane morphology (18); absent parietal endoderm (1)
